GO term: adhesion of symbiont to host
Species: Nakaseomyces glabratus CBS 138
Database: Gene Ontology annotations
Description: The attachment of a symbiont to its host via either adhesion molecules, general stickiness, or other mechanisms. The host is defined as the larger of the organisms involved in a symbiotic interaction.
Identifier: GO:0044406
Synonyms: adhesion to other organism involved in symbiotic interaction
Parent terms: is a biological process involved in interaction with host
Child terms with annotated genes: adhesion of symbiont to host cell (5)
Aspect: biological process
Evidence codes: IDA direct assay; IMP mutant phenotype

Genes annotated directly (5):
- EPA1 (EPA1): acts upstream of or within, IDA PMID:12406223; IMP PMID:12406223; IDA PMID:10417386; IMP PMID:10417386; 1 more
- EPA6 (EPA6): acts upstream of or within, IMP PMID:15686568
- AED1 (AED1): acts upstream of or within, IMP PMID:21726406
- EFG1 (Efg1p): acts upstream of or within, IMP PMID:34285314
- PWP7 (PWP7): acts upstream of or within, IMP PMID:21726406

Further genes annotated to more specific terms (5):
- ABF1 (DNA-binding protein ABF1)
- SSR1
- MSS11 (Mss11p)
- HLP
- HMX1 (Hmx1p)
